Disease: normophosphatemic familial tumoral calcinosis
Species: Danio rerio
Database: Alliance of Genome Resources disease annotations
Description: A calcinosis that is characterized by massive periarticular, and seldom visceral, deposition of calcified tumors.
Identifier: DOID:0080170
Synonyms: NFTC; tumoral calcinosis with normophosphatemia
Parent terms: is a calcinosis
Evidence codes: IEA electronic annotation

Associated genes (1):
- samd9l (sterile alpha motif domain containing 9 like): implicated via orthology, IEA based on Samd9l (Mmu)
